# Abnormal Motor Neuron Morphology MP:0000937

Organism: Mus musculus
Source: Enrichr library MGI Mammalian Phenotype Level 4 2024
Set type: genes associated with a phenotype
Resource: http://www.informatics.jax.org/

Genes (55):
Afg3l2, Als2, Bhlhe22, Cacna2d2, Cacnb4, Cacng2, Cdk5, Chchd10, Chrng, Cln8, Cntf, Cntfr, Col13a1, Col25a1, Ctsf, Dnajc11, Eef1a2, Egr2, Etv4, Fbxo45, Fig4, Fuz, Gbx2, Gdap1, Gfra1,
Gli2, Gphn, Hspd1, Intu, Isl1, Isl2, Islr2, Kif5a, Lrp4, Maoa, Mnx1, Mycbp2, Nefh, Nefm, Neurog2, Nkx2-9, Nos1, Pak4, Phox2b, Reep1, Rfx4, Sacs, Scyl1, Sema3e, Setx,
Shc1, Shh, Sort1, Tardbp, Tmem106b
